Organism: Homo sapiens
Source: Harmonizome dataset GeneRIF Biological Term Annotations
Set type: biological term
Association: gene-biological term associations from literature-supported statements describing functions of genes
Measurement: association by literature curation

Genes (17):
- ADM (adrenomedullin)
- CALCA (calcitonin related polypeptide alpha)
- CRP (C-reactive protein)
- CXCL10 (C-X-C motif chemokine ligand 10)
- CXCL8 (C-X-C motif chemokine ligand 8)
- CXCR1 (C-X-C motif chemokine receptor 1)
- CXCR2 (C-X-C motif chemokine receptor 2)
- GOT1 (glutamic-oxaloacetic transaminase 1)
- GPT (glutamic--pyruvic transaminase)
- IL10 (interleukin 10)
- IL6 (interleukin 6)
- MBL2 (mannose binding lectin 2)
- MMP9 (matrix metallopeptidase 9)
- PROZ (protein Z, vitamin K dependent plasma glycoprotein)
- PTX3 (pentraxin 3)
- TIMP1 (TIMP metallopeptidase inhibitor 1)
- TNFRSF8 (TNF receptor superfamily member 8)

Gene list: pyelonephritis
